Organism: Mus musculus
Source: miEAA, GO Annotations mature

microRNAs (2):
- mmu-miR-17-5p
- mmu-miR-21a-5p

microRNA set: positive regulation of vascular associated smooth muscle cell proliferation (GO:1904707)
